# SAGOPILONE

Organism: Homo sapiens
Source: Probes & Drugs

Targets (15):
- TUBA1A (tubulin alpha 1a): stabiliser; drug target
- TUBA3E (tubulin alpha 3e): stabiliser; drug target
- TUBB4A (tubulin beta 4A class IVa): stabiliser; drug target
- TUBA4A (tubulin alpha 4a): stabiliser; drug target
- TUBB4B (tubulin beta 4B class IVb): stabiliser; drug target
- TUBA1C (tubulin alpha 1c): stabiliser; drug target
- TUBB3 (tubulin beta 3 class III): stabiliser; drug target
- TUBA1B (tubulin alpha 1b): stabiliser; drug target
- TUBB2A (tubulin beta 2A class IIa): stabiliser; drug target
- TUBB2B (tubulin beta 2B class IIb): stabiliser; drug target
- TUBB8 (tubulin beta 8 class VIII): stabiliser; drug target
- TUBA3C (tubulin alpha 3c): stabiliser; drug target
- TUBB1 (tubulin beta 1 class VI): stabiliser; drug target
- TUBB (tubulin beta class I): stabiliser; drug target
- TUBB6 (tubulin beta 6 class V): stabiliser; drug target
